# MLANA

Organism: Homo sapiens
Source: miEAA, miRTarBase mature

microRNAs (7):
- hsa-miR-144-3p
- hsa-miR-4432
- hsa-miR-4645-3p
- hsa-miR-499a-5p
- hsa-miR-562
- hsa-miR-7856-5p
- hsa-miR-8087
